NRL (neural retina leucine zipper)
Homo sapiens, ChEA3 tissue library, fibroblast

Content: genes co-expressed with the factor in samples of this tissue

Co-expressed genes (300):
RFPL2 UQCRFS1 POLR2J COXFA4 RHEB DNAJC15 RPL7AP64 MBD3L1 RP11-179A10.2 LSM3 BP-2168N6.3 CELA1 MRPS21 POLE4 UQCC3 COX5B UQCR10 TMA7 ARL3 BLOC1S1 BP-2171C21.2 EIF5AL1 RP3-445O10.1 HPCA COX7B
SERF2 DUT RPEL1 CISD2 MRPS14 POLR2L MRPL57 SDHAF2 GADD45GIP1 RP11-324H7.1 SERF1A PNRC2P1 RP11-130L8.3 FAM166AP3 RPA3 PPP2R5D TUBB8P11 TUSC2 MEA1 FTH1 PSMD8 FAM8A3P BUB3 UPF3AP2 RP11-734E19.1
RP11-48O20.5 RAD51AP2 TXN RP11-671M22.4 POMP NDUFB6 CETN2 MGMT AP000568.2 DNAJC19 OSBPL6 MRPL17 RBX1 C5orf63 SOD1 PHB1 USP8 PFDN4 RSPH9 RPL37P10 BRK1 KGD4 GMFB DDA1 ADI1
SUMO2P4 MAMDC4 DNAJC30 RGS16 MESD TRBV7-9 NMT1 RP11-507D14.4 TUBB8B BID ELOC UQCR11 UBE2L3 P2RY11 NABP1 FDX2 UBE2S C17orf67 RP11-56M3.1 PTRH1 ATP5MC3 RP1-153P14.3 AGBL5 SNRPD3 SNRPB2
REEP5 XTBD1 NENF RBM8A ADIRF MRPL14 RABIF FKBP3 SUMO2 RPL36AL C1QTNF2 PIN4 NTMT1 NUPR1 COX20 DRG1 GEMIN7 STMP1 AC027612.6 HYPK C1D TMEM218 GTF2H5 RAB4A NCALD
NOL7 IER3IP1 RCN2 CFL1 YIPF4 DERL2 PTPMT1 RP11-484L7.1 SEM1 SLC60A2P1 CSTB TAF12 PRB4 MCMDC2 MESP1 C12orf75 MRPL19 DHRSX TOMM22 NDUFA6 SELENOK RAB8A ERG28 SLA2 SRA1
CNNM2 RP11-844P9.2 PSMC2 SNX22 ACOT13 UQCRQ EMC3 TRAPPC3 SMIM7 DNAJC8 CASKIN1 FSCN3 POLR2K SNRPF COA8 FDX1 MRPL13 CACYBP SNRNP25 VAPA PSMB2 COMT CISD1 SMDT1 SELENOT
JSRP1 EMC8 AC010642.2 CWC15 RSU1 FH SNAP29 NUDCD2 TUSC1 RP11-290O12.1 NSFL1C VCF2 RHCE ERVK3-1 CENPP HDDC3 ECE2 TIMM44 LCMT2 C14orf119 CHCHD1 FAHD2A THY1 DPH3 FOXD2
ELOB PGP GTF2E2 KRTAP4-8 C15orf61 PTPRN2 COX17 CFAP90 TMEM223 KCP CPB1 DIMT1 TMED2 NUDC SVIP PHLDA2 SERP1 MRPS12 RPP25 TOMM5 CAVIN3 SNX8 RNF24 RP11-345J4.5 UBE2N
DDTL SLC25A11 CCN6 PRICKLE4 TMEM242 CDK4 MIF4GD ZFAND6P1 GCSH CFAP57 PNO1 NDUFS6 MSRB2 SELENOH DNALI1 MKKS SLC25A53 PLAC9 LSM6 OR7E38P TIMM13 RAB5IF ARL2-SNX15 PNLIP AIMP1
HSBP1 SPANXA1 SPANXA2 TPGS2 TCEA1P2 IDH2 SAP18 C1orf52 RER1 THRSP DMAC1 TRMT61A FAM162A RP11-479I16.2 COX19 TP53RK CCDC25 TMBIM6 ATP5F1E SMIM10L1 DND1 CCDC140 MIEN1 RP11-534I8.1 SRP14
SCCPDH POLR2F AC010878.3 MPLKIP UQCC2 LYRM4 NDUFA2 MRPL2 TMED10 ACYP2 SLC35H1 MKRN5P TFAMP1 AFG3L2P1 HEBP2 SENP5 AK1 ORAI1 STAG3L4 C14orf39 GRPEL1 EIF2B2 NDUFC2 GGACT MDH2
